L-asparagine biosynthetic process
Pseudomonas aeruginosa PAO1, Gene Ontology annotations

The chemical reactions and pathways resulting in the formation of asparagine, (2S)-2-amino-3-carbamoylpropanoic acid.

Identifier: GO:0070981
Synonyms: L-asparagine anabolism; L-asparagine biosynthesis; L-asparagine formation; L-asparagine synthesis
Parent terms: is a aspartate family amino acid biosynthetic process
Aspect: biological process
Evidence codes: IEA electronic annotation

Genes annotated directly: involved in, IEA (4):
- PA3459 (glutamine amidotransferase)
- PA2084 (asparagine synthetase)
- phzH (phenazine-modifying protein)
- PA1214 (hypothetical protein)
